Gene set: PaTu 8988t
Species: Homo sapiens
Database: Enrichr library DepMap WG CRISPR Screens Sanger CellLines 2019
Set type: genes whose CRISPR knockout reduces the fitness of a cancer cell line
Resource: https://depmap.org/

Genes (476):
AIRIM, TBC1D20, MMS19, ZNHIT3, RTRAF, XRCC2, COX20, MRPL28, ACVR2A, ACTB, CYCS, VPS72, GET1, ATP5F1B, TPI1, RBM18, CCNL1, MNAT1, MED26, UQCRQ, TNPO1, PTBP1, NDOR1, MMGT1, NDUFA5,
MARS2, TMEM258, KRT8, PINX1, MRPL32, COXFA4, NSMCE1, CCNB1, HSPE1-MOB4, EXOSC10, RPN2, NIPBL, ARFRP1, ATP5PO, MRPL16, MBTPS2, MRPL17, EIF3H, LUC7L2, POLR1E, RHOA, TAF13, TRMT6, DNM1L, SPANXA2,
MICOS10, SREBF1, ELP5, EMC1, PRCC, SNRNP48, TRPM7, MCMBP, EIF4G1, GABPB1, UTP3, COG1, INTS12, MRPS12, NSMCE3, INTS15, GLRX5, MRPS33, GTF3C3, PA2G4, TRMT10C, GTF2H3, ZNF511, DNAJA1, KCTD10,
DDX17, MRPL47, NRBF2, POLR1D, TFAP4, BCS1L, MRPS6, YEATS4, DPH5, FAIM, PPRC1, NOLC1, ZFP14, AIFM1, LAMTOR2, DDX55, TUBB4B, SMARCA2, RPL36AL, URM1, GTF3C4, UBE2S, ITGAV, STAG1, FXN,
ATP5PD, USP36, DCP2, CHORDC1, SUPT20H, SCO1, DDX51, NDUFV2, ZEB1, CHD1, EEF1G, NXT1, GTF3C5, SNAP23, FTH1, EIF4G2, VBP1, FUBP1, BAP1, MRPS16, KRTAP9-2, AMD1, BSCL2, CDS2, ATP5F1C,
NOP53, PPP2CA, TPRKB, MRPL46, CSTF1, H2BC5, NAA25, WDR73, DLD, DHX33, GNB1L, EIF4B, SART1, ZNF593, XRCC3, S100G, PNKP, NARS2, JUN, FOSL1, CD2BP2, NDUFS2, TAF1D, KCTD9, DPAGT1,
GET3, LGALS9, MTRF1, LIAS, DDX1, KANSL1, ALG13, PRDX3, GTF2IRD2B, ENO1, UQCRH, LIG1, ATP5PB, GAPDH, SARS2, NOC3L, TRIM37, ZNF273, ADAT3, TSEN2, OLA1, COX6B1, BCAP29, USP1, MRPL41,
KRT33A, PSMC5, SIGLEC11, PSMG1, PQBP1, RNF4, TAPT1, SRF, NOC4L, SUPT4H1, ZNF236, NDUFB10, ATP2B1, MRPL11, MRPL37, LGALS9C, RFC1, DOLPP1, KPNA2, TCERG1, CENPQ, PPA2, OGDH, MRPL51, DEFB103B,
ISCA1, ZNF486, WDR24, ZNF519, COQ3, PRDM10, DLST, PFDN1, QRSL1, C9orf78, DNAJC11, SNRPC, CAND1, HSPD1, KRT31, LSM12, DNLZ, AHCYL1, TAF5L, ATF4, ISY1-RAB43, NASP, PYURF, DEFB129, SHQ1,
MRPS25, ZRANB2, DCTN4, NELFE, UTP23, PGS1, SLC25A26, MED12, SUCLA2, EAF1, RBM48, EMC3, GSTA5, DPY30, STAG2, SRPRB, CYB5B, H2AB3, THG1L, RRP36, TIMM50, NDUFV1, DMRTC1, DNMT1, LSM10,
KRAS, TAMM41, LAMTOR4, GTF2H4, CXXC1, POLR1G, RPL10, ZNF574, C19orf53, INO80B, ALG10B, IGLON5, INTS14, PDSS1, TAF11, MRPS18A, GOLT1B, TCEAL7, ZCRB1, STX5, VRK1, NELFA, EAPP, WNK1, PIK3CB,
RPL39L, PTAR1, PSMG2, BECN1, MRPL4, SASS6, MRPS11, EMC4, POTEG, NOP2, XRN1, TUFM, RBBP7, ZCCHC7, NDUFB7, SSBP1, LCE2B, ATL2, VCF2, ZMAT5, VMA21, MOB4, MRGBP, IDH3A, HSCB,
POLR2M, E4F1, ZNF217, ATAD5, COG7, CEP55, DOHH, SCAP, RHOT1, TIMM29, ELP2, AGPAT2, PPP1R14B, TBCE, KRTAP9-6, ABCC2, EMC2, NDUFA9, TTC4, TADA2B, CENPU, VHL, DEFB106B, POLR3D, TRMT61A,
ADAR, MTG2, CDK2, NSMCE4A, METTL3, KRTAP4-8, TEAD1, ANLN, NUMA1, ZMAT2, MRPL57, MRPS27, ZRSR2, RTEL1, DNAAF10, PGK1, DYNLL1, OIP5, STX4, TTF2, DHPS, INTS13, WDR48, PFDN5, CENATAC,
RANBP1, CFL1, MRPS35, SPATA4, NDUFS5, MRPL45, ORC5, MIS18BP1, CDIPT, EMC7, MRPL38, PFN1, PGAM1, RPN1, STIL, NOP9, SKP2, LAGE3, KRT33B, ELP6, PARN, TOMM20, ARPC3, QKI, TIMM22,
RNF103-CHMP3, SRSF6, SFSWAP, HEATR3, RTCB, MED19, SRP14, TAF2, IFNL2, ICE2, SOD2, NAF1, TSEN15, AHCY, ETFRF1, CTU1, RFPL2, NDUFAB1, DPH1, PARS2, TBCC, CFLAR, RMI1, FAR2, BRAT1,
TSEN54, MRPL10, PSMD8, PTK2, ITGB5, AASDHPPT, TADA1, F8A3, ECHS1, HCCS, CUL1, NFYB, SRP72, MSTO1, MTPAP, ZZZ3, GCSH, BPTF, TOE1, INTS5, GAR1, NFE2L3, DNAJC9, UROD, MALL,
SMS, CCDC152, TMEM242, FECH, FDXR, VPS37A, GML, RBM28, CLEC2B, PFDN4, TELO2, COG3, INTS10, MLST8, HYOU1, WDR83, VPS13D, POLRMT, TAF8, MBTPS1, ADAT2, MRPL35, GFER, EP400, NSMCE2,
DDX42, WDR74, VEZT, IPO7, MIOS, RNF40, METAP2, GOT2, METAP1, ZNHIT6, SKA3, TFAM, CMC1, AP1S2, FTSJ3, RAD51D, NFYA, CREBBP, GAGE12H, WDR55, PPP1CA, CTAG1B, IPO9, ATP5PF, ATMIN,
RPS19BP1
